# vascular endothelial growth factor binding

Organism: Macaca mulatta
Source: Gene Ontology annotations
Aspect: molecular function
Evidence codes: IBA biological aspect of ancestor; IEA electronic annotation

Binding to a vascular endothelial growth factor.

Genes annotated directly (4):
- PDGFRA (platelet derived growth factor receptor alpha): enables, IEA
- NRP1 (neuropilin 1): enables, IBA; IEA
- KDR (kinase insert domain receptor): enables, IEA
- PDGFRB (platelet derived growth factor receptor beta): enables, IEA

Identifier: GO:0038085
Synonyms: VEGF binding
Parent terms: is a growth factor binding
